# ZBTB5

Organism: Homo sapiens
Source: miEAA, NPInter mature

microRNAs (66):
hsa-miR-362-3p, hsa-miR-4252, hsa-miR-3135a, hsa-miR-135a-3p, hsa-miR-3200-3p, hsa-miR-603, hsa-miR-433-3p, hsa-miR-4275, hsa-miR-34b-3p, hsa-miR-3065-3p, hsa-miR-449c-3p, hsa-miR-217-5p, hsa-miR-4269, hsa-miR-106b-3p, hsa-miR-144-3p, hsa-miR-143-3p, hsa-miR-6835-3p, hsa-miR-507, hsa-miR-548f-3p, hsa-miR-139-3p, hsa-miR-513a-3p, hsa-miR-548e-3p, hsa-miR-605-5p, hsa-miR-197-3p, hsa-miR-520h,
hsa-miR-606, hsa-miR-4282, hsa-miR-1304-5p, hsa-miR-548a-3p, hsa-miR-889-3p, hsa-miR-500a-3p, hsa-miR-4297, hsa-miR-17-3p, hsa-miR-20a-3p, hsa-miR-1227-3p, hsa-miR-200b-3p, hsa-miR-136-3p, hsa-miR-455-3p, hsa-miR-552-3p, hsa-miR-593-3p, hsa-miR-371a-3p, hsa-miR-3117-3p, hsa-miR-519d-3p, hsa-miR-520g-3p, hsa-miR-668-3p, hsa-miR-548x-3p, hsa-miR-767-3p, hsa-miR-1324, hsa-miR-200c-3p, hsa-miR-20b-3p,
hsa-miR-324-3p, hsa-miR-4261, hsa-miR-101-3p, hsa-miR-29b-2-5p, hsa-miR-548g-3p, hsa-miR-106a-3p, hsa-miR-526b-3p, hsa-miR-519c-3p, hsa-miR-3166, hsa-miR-32-3p, hsa-miR-429, hsa-miR-574-3p, hsa-miR-519b-3p, hsa-miR-93-3p, hsa-miR-141-3p, hsa-miR-519a-3p
